Organism: Homo sapiens
Source: Harmonizome dataset HMDB Metabolites of Enzymes
Set type: metabolite
Association: protein-metabolite associations by manual literature curation
Measurement: association by literature curation

Genes (34):
- P4HB (prolyl 4-hydroxylase subunit beta)
- MOGAT3 (monoacylglycerol O-acyltransferase 3)
- CPT1B (carnitine palmitoyltransferase 1B)
- LIPC (lipase C, hepatic type)
- APOE (apolipoprotein E)
- PNPLA4 (patatin like domain 4, phospholipase and triacylglycerol lipase)
- APOA5 (apolipoprotein A5)
- CD36 (CD36 molecule (CD36 blood group))
- MGLL (monoglyceride lipase)
- CES1 (carboxylesterase 1)
- MOGAT1 (monoacylglycerol O-acyltransferase 1)
- CPT2 (carnitine palmitoyltransferase 2)
- MOGAT2 (monoacylglycerol O-acyltransferase 2)
- DGAT1 (diacylglycerol O-acyltransferase 1)
- APOC3 (apolipoprotein C3)
- APOA1 (apolipoprotein A1)
- DGAT2 (diacylglycerol O-acyltransferase 2)
- LIPA (lipase A, lysosomal acid type)
- PNLIPRP2 (pancreatic lipase related protein 2 (gene/pseudogene))
- LIPG (lipase G, endothelial type)
- LIPF (lipase F, gastric type)
- PNPLA3 (patatin like domain 3, 1-acylglycerol-3-phosphate O-acyltransferase)
- PNLIPRP1 (pancreatic lipase related protein 1)
- PLB1 (phospholipase B1)
- LIPE (lipase E, hormone sensitive type)
- PNLIP (pancreatic lipase)
- LPL (lipoprotein lipase)
- CPT1A (carnitine palmitoyltransferase 1A)
- APOB (apolipoprotein B)
- APOA4 (apolipoprotein A4)
- SLC27A1 (solute carrier family 27 member 1)
- CEL (carboxyl ester lipase)
- CETP (cholesteryl ester transfer protein)
- MTTP (microsomal triglyceride transfer protein)

Gene list: TG(20:2n6/18:0/18:4(6Z,9Z,12Z,15Z))
Link: http://www.hmdb.ca/metabolites/HMDB53310
